vulval cell
Caenorhabditis elegans, WormBase anatomy annotations

Constituent cell of a hermaphrodite vulva.

Identifier: WBbt:0007831
Synonyms: vulval epithelial cell
Parent terms: is a epithelial cell; part of vulva
Child terms with annotated genes: vulA (462); vulB1 (464); vulB2 (70); vulC (638); vulD (477); vulE (271); vulF (475)
Further genes annotated only to more specific terms: 778

Genes expressed here (51):
- clh-1 (CBS domain-containing protein): WBPaper00060925
- vab-10 (Calponin-homology (CH) domain-containing protein;GAR domain-containing protein;Microtubule-actin cross-linking factor 1;Nesprin-1;Spectrin beta chain): WBPaper00060366
- prmt-1 (Protein arginine N-methyltransferase 1): WBPaper00044350
- cog-1 (Homeobox domain-containing protein): WBPaper00032877
- wts-1 (Serine/threonine-protein kinase WARTS homolog): WBPaper00035180
- egl-30 (Guanine nucleotide-binding protein subunit alpha): WBPaper00006284
- vab-23 (C4H2-type domain-containing protein): WBPaper00040292
- snf-3 (Sodium- and chloride-dependent betaine transporter): WBPaper00044443
- fos-1 (Transcription factor fos-1): WBPaper00026611
- smf-1 (NRAMP-like transporter smf-1): WBPaper00035236
- mab-10 (NAB transcription cofactor mab-10): WBPaper00040121
- mup-4 (Transmembrane matrix receptor MUP-4): WBPaper00060366
- ceh-48 (One cut domain family member): WBPaper00060815
- swsn-4 (SWI/SNF chromatin remodeling complex core catalytic subunit swsn-4): WBPaper00049661
- srh-11 (Serpentine Receptor, class H): uncertain, WBPaper00053510
- bed-3 (Zinc finger BED domain-containing protein 3): WBPaper00053777
- C09F5.1 (BRICHOS domain-containing protein;BRICHOS domain-containing protein C09F5.1): partial, WBPaper00053826
- pat-3 (Integrin beta pat-3): WBPaper00050698
- fntb-1 (Protein farnesyltransferase subunit beta): WBPaper00049708
- lpr-3 (Lipocalin domain-containing protein): WBPaper00060377
- efn-4 (Ephrin-4): WBPaper00049274
- apx-1 (Anterior pharynx in excess protein 1;Delta-like protein;EGF-like domain-containing protein): WBPaper00042187
- let-653 (Protein let-653): WBPaper00049934; WBPaper00060377
- srx-4 (G-protein coupled receptors family 1 profile domain-containing protein): WBPaper00053510
- tat-3 (Phospholipid-transporting ATPase): WBPaper00032240
- mir-238 (ncRNA): WBPaper00066207
- ZC506.1 (alpha-1,2-Mannosidase): WBPaper00062528
- wsp-1 (CRIB domain-containing protein): WBPaper00055497
- swsn-1 (SANT domain-containing protein;SWI/SNF complex subunit SMARCC2;SWIRM-assoc_1 domain-containing protein): WBPaper00049661
- timp-1 (NTR domain-containing protein): WBPaper00056623
- egl-13 (HMG box domain-containing protein;Transcription factor egl-13): WBPaper00042395
- gvd-1 (Mediator of RNA polymerase II transcription subunit 21): WBPaper00066528
- lin-12 (lin-12/Notch intracellular domain): WBPaper00042187
- mir-239.2 (ncRNA): WBPaper00066207
- lin-26 (Transcription factor lin-26): WBPaper00050698
- tln-1 (FERM domain-containing protein;I/LWEQ domain-containing protein;Talin central domain-containing protein): WBPaper00050698
- srh-130 (Serpentine Receptor, class H): partial, WBPaper00053510
- lgl-1 (Lethal giant larvae homologue 2 domain-containing protein): WBPaper00059266
- kin-36 (Protein kinase domain-containing protein): WBPaper00062670
- cdt-2 (WD_REPEATS_REGION domain-containing protein): WBPaper00037735
- unc-44 (AO66 ankyrin;Ankyrin-2;Trans-sialidase;UNC-44;ZU5 domain-containing protein): WBPaper00050654
- nhr-25 (Nuclear hormone receptor family member nhr-25): WBPaper00044612
- let-23 (Receptor tyrosine-protein kinase let-23;receptor protein-tyrosine kinase): WBPaper00045219
- mlck-1 (Protein kinase domain-containing protein): WBPaper00054992
- let-4 (Leucine-rich repeat-containing protein let-4): WBPaper00060366
- srab-13 (Serpentine Receptor, class AB (Class A-like)): WBPaper00053510
- gmap-2 (GM2 Activator Protein family member): WBPaper00064675
- daf-2 (Insulin-like receptor subunit beta;Protein kinase domain-containing protein;receptor protein-tyrosine kinase): WBPaper00064632
- mob-4 (MOB-like protein phocein): WBPaper00061830
- fbn-1 (EGF-like domain-containing protein): WBPaper00060377
- tyra-3 (G-protein coupled receptors family 1 profile domain-containing protein): WBPaper00057246
